HuBMAP ASCT+B Augmented with RNA-seq Coexpression
Organism: Homo sapiens
Source: Harmonizome
Anatomical structure and cell type biomarker annotations from the HuBMAP ASCT+B tables, augmented with RNA-seq coexpression data from ARCHS4

Spleen_CT1_Neutrophil: FUT4
Brain_CT2_Mmb 327: TAFA4
Brain_CT2_Oligo 50: SLC5A11
Brain_CT2_Fbl 25: LTBP2, TBX18
Brain_CT2_Oligo 45: CERCAM, MOBP, OPALIN, SLC5A11
Brain_CT2_Fbl 26: COL15A1, SLC6A20
Brain_CT2_VendC 15: ABCG2, HMCN1, MECOM
Kidney_CT1_Mast cell: CPA3, KIT, MS4A2
Brain_CT2_Mmb 323: TAC1
Brain_CT2_DLNP 92: FSHR
Kidney_CT1_Mesangial Cell: ITGA8, PDGFRB, PIEZO2, POSTN, ROBO1, SYNPO2
Eye_CT1_glial cell: GFAP, MMD2, NTSR2, OPALIN, PMP2
Brain_CT2_VendA 18: MECOM, MGP
Liver_CT1_CD4+T cell: CD4, NCOR2
Brain_CT2_Fbl 29: BMPR1B, EBF2, SLC2A1
Spleen_CT1_Myofibroblast: SMN1
Spleen_CT1_NK Cell: CD160, FCGR3A, FCGR3B, NCAM1, NCR1, NCR3
Brain_CT2_DLNP 85: TACR3
Pancreas_CT2_Delta cell: HHEX, UCHL1
Eye_CT1_telocyte: ARHGEF15, CD34, CLEC14A
Placenta_CT1_B cell: CD44, HLA-DRA, SDC1
Kidney_CT1_Leukocyte: CD53, LCP2, NCKAP1L, PTPRC, SASH3
Brain_CT2_Fbl 28: C7, COL1A2, FBLN2
Brain_CT2_Vsmc 19: ACTA2, MECOM
Brain_CT2_COP 37: BCAS1, GPR17, PRRX1
Brain_CT1_monocyte: CD300E, FCN1, LILRA1, LILRA5, LRRC25
Heart_CT1_mesothelial cell: CALR, MSLN, WT1
Heart_CT1_telocyte: CD34, VIM
Brain_CT2_DLNP 94: CD200R1L, ROBO3
Brain_CT2_Fbl 31: BNC2, PTGDR
